# GO0009792 embryo development ending in birth or egg hatching

Organism: Rattus norvegicus
Source: miEAA, miRWalk GO mature

microRNAs (5):
- rno-miR-30b-5p
- rno-miR-30c-5p
- rno-miR-30a-5p
- rno-miR-30d-5p
- rno-miR-30e-5p
